Organism: Homo sapiens
Source: ChEA3 tissue library, muscle
Content: genes co-expressed with the factor in samples of this tissue

Co-expressed genes (300):
CR2, PLAC8, NR1I2, SLC30A10, ZG16, ELF3, GCNT3, ABO, TMPRSS4, TRPM6, ERN2, B3GALT5, POF1B, ATP2C2, TNFRSF11A, A1CF, MS4A1, HHLA2, RAD17P1, CRACR2A, TRIM31, TRIM40, LRRC31, MUC5AC, AC098826.5,
SLC35A3, RBM47, C9orf152, SATB2, SLC17A4, RP11-460N11.2, CFTR, ARHGEF38, FAM177B, B3GNT7, ATOH1, FAM3D, QTRT1P1, EHF, NXPE1, ADAM28, CA1, TMPRSS2, RP11-313J2.1, ELAPOR1, RETNLB, DQX1, CAPN8, IGKC, PLS1,
CLDN8, B3GNT6, CDH17, GLRA2, LA16C-13E4.3, TRIM15, TFCP2L1, PIGR, MUC17, NXPE4, FCGBP, B3GNT3, KRT20, IGLC2, MUC4, CEACAM1, CEACAM7, REG4, ATP10B, CEACAM5, IGHA2, IGHG4, MUC5B, TSPAN1, GPR15LG,
SLC26A3, JCHAIN, IGHA1, OLFM4, LGALS4, EPS8L3, ADAMDEC1, AC069513.1, IGKV3-20, MUC12, CEACAM6, SPINK4, MUC2, HNF4G, IGKV1-9, RP11-172C16.4, MS4A12, GPR15, AC233755.1, SLC44A4, IGHJ4, IGHV3-7, HNF4A, IGHJ5, AGR2,
RP11-747H7.1, BNIP3P4, IGHV3-21, CDHR1, IGHV1-18, CH17-224D4.2, CTD-2007N20.1, IGHV1-69-2, ST6GALNAC1, GUCA2A, LRIT2, IGKV3-11, CH17-60O17.5, CAPN13, SLC6A7, TMIGD1, MUC13, LEFTY1, SCNN1B, IGKV1-5, SACK1E, CLCA1, AC000111.4, IGLV2-14, LY75,
IGLV3-1, MUC3A, IGHV3-72, FRYL, IGKV3-15, IGHV4-39, IGHJ3P, IGLC3, AGR3, IGLV2-8, CLRN3, ANKRD20A11P, IGKV1-6, FAM90A12, IGHV1OR15-4, RP11-361C13.1, CLCA4, IGKV1D-39, IGHV4-59, LRATD1, TFF3, PHGR1, INSL5, FUT3, IGHV1-69,
CLDN3, EPHA10, IGKJ4, RASSF6, IGHV4-61, IGHV3-23, IGHV3-48, IGKV1-12, HOXB13, IGLV2-11, TC2N, NHERF4, MYO5B, FXYD3, CAPN9, XKR4, AOC1, SLC6A14, TJP3, IGHV3-15, GPX2, MISP, PGCKA1, ISX, PHLPP2,
ESCO2, IGLC1, FAM90A24, SLC26A2, CD96, IGKV1-17, KSR2, TRIM60, BEST2, INAVA, AIFM3, HPSE, FAM111B, FFAR4, MTAP, PRR15L, SACK1F, MMS22L, GAPT, GLYATL1, FCAMR, IGHV3-11, TOX3, ANO7, TRABD2A,
LCN2, CFAP47, KLHL6, SLAMF7, NOX1, IGKV1-33, RP11-296E7.1, IGHV4-28, IGHV4-34, GPA33, ANKRD18DP, LINC00680, ANKRD36BP2, PUS7L, BRI3BP, RP11-726G1.1, IYD, MACC1, IGLV7-43, ATP13A4, FAM135B, SCIN, IGKJ5, CBLC, SLC9C1,
ANKRD18B, PCLO, TPTE, DNAH6, ACSM3, RP11-15B24.5, IGHV1-2, ZNF831, IGKV4-1, ZC3H11D, CHP2, SLC28A2, IGLV1-47, RP11-56P9.10, CYP3A5, CCR6, SKA1, ZNF80, FIRRM, ACSM6, BANK1, RP1, CTD-2311M21.2, SULT1B1, QTRT2,
PNLIPRP2, TCAM1P, GPR160, CFAP91, SFT2D2, SP140, OR6M2P, OCLN, IGHJ2, RP11-465B22.3, GALNT3, ABCC13, SNIP1, LYPD8, IGHJ3, BCL2L14, FHAD1, PPIP5K2, CCDC148, FBXO24, EPCAM, SNX18P3, CTD-2165H16.3, SLC18A1, MEI4,
FCRL3, LRRK1, ATXN3, USP17L2, IGHV3-33, DDHD1, POC1B, SPC25, SLC44A3-AS1, POU2AF1, DUOX2, IGHV3-74, RP3-454G6.2, UTS2B, CCER1, RP11-308D16.2, LEKR1, LRRIQ1, IGLL5, SMIM31, ANKEF1, MYO1A, IGLV1-40, PTPRVP, IGHV4-55

Transcription factor: MYB (MYB proto-oncogene, transcription factor)
